Factor: Tmem131 (transmembrane protein 131)
Organism: Mus musculus
Source: ChIP-Atlas target genes
Method: ChIP-seq peaks within 1 kb of the transcription start site, averaged over public experiments; at most 1,000 genes are listed

Genes ranked by mean peak score (1000):
Lrp6, Zswim6, Taf5, Pbld2, Hnrnph3, Anp32e, Tank, Polr2a, Rpl6, Rps6, Zfp512, Slc9a1, Slc1a5, Mrps7, Gga3, Snrpb, Eef2, Sf3b3, Cog4, Mcu, Tnrc6b, Rps15, Wdr76, Raly, Mfap1a,
Rpl26, Taf6, Cnpy4, Rpl8, Rps26, Rpl7l1, Ndufc2, Btg1, Ube3b, Kctd10, Ier5, Sub1, Aplp2, Fbp2, Atf4, Por, Rbbp5, Smim30, Mtf2, Bcl2l13, Zwilch, Rpl4, Rps21, Rpl31, Vps4b,
Rps14, Rps3, Rpl7, Gosr1, Itpr1, Kmt2a, Rpl29, Ptma, Tubb4b, Rpl38, Uqcrq, Rps28, Ndufa7, Rpl18a, Zbtb37, Srp68, Arl15, Ppp1r8, Rpl11, Gadd45gip1, Tgds, Bacc1, Cited2, Rpl23, Pcf11,
Snrnp70, Rps10, Ccnyl1, Rpl7a, Psma2, Mrpl32, Med22, Calm1, Tatdn3, Nsl1, Calm2, Prdm9, Eef1ece2, Eef1akmt4, Alg3, Rpl27, Traf7, Rpl5, Rpl28, Calr, Meis1, Zcchc4, Slc2a1, Spi1, Ndufa6,
Sart1, Rps4x, Tmed9, Fus, Cep164, Vps52, Rps18, Lrrc47, Nrros, Uqcrb, Ramacl, Rpl41, Rpl34-ps1, Rpl34, Yipf2, Timm29, Rgs18, Tigd5, Eef1d, Usp21, Tsc1, Anapc1, Nufip2, Rps17, Gtf2b,
Rack1, Rps8, Zc3hc1, Ranbp3, Gtf2f1, Tada3, Arpc4, Taf13, Rpl10, Epc1, Znfx1, Rpl39, Rpap1, Fxr1, Ctnnb1, Rpl9, Mfap1b, Lias, Fam204a, Rpl10a, Ddx5, Cep95, Pigm, Tob1, Smc3,
Nnt, Gadd45a, Tmem242, Sec62, Rnpc3, Rps3a1, Rpl17, Pgk1, H3f3a, Tsr1, Sgsm2, BC005537, Rps2, Pdap1, Bud31, Rpl22, Rpsa, Mrps18a, Pias4, Mcl1, Rpl13, Wsb1, Peli1, Alg8, Fam149b,
Ecd, Atg4d, Rpl32, Fam53c, Ddx55, Nol10, Nabp1, Rpl19, Cspp1, Cops5, Hhex, Utp14b, Acsl3, Calcrl, Ncoa4, Atp2c1, Zfp800, Rps15a, Dnajc11, Rps24, Zhx1, Alkbh3, Slc3a2, Trappc14, Oasl1,
Dynlt1b, Coq9, Ciapin1, Nucleolin, Gtf3c5, Dusp2, Dohh, Ankrd13c, Abl2, Snrpg, Rpl37, Hsp90ab1, Paqr7, Ubb, Samsn1, Ints14, Ubac2, Topors, Tzmp1, Pten, Zkscan1, Rpl27a, Ndufb1, Kdm5c, E2f3,
Cpsf2, Rpl3, Ciao3, Srsf7, Abca13, Ulk2, Dnaja3, Tnf, Jpt1, Tab1, Srsf2, Mfsd11, Cox10, Npm1, Tefm, Tsnaxip1, Ranbp10, Oaz1, Gls, Ptpa, Kat6a, Eef1g, Crat, Hsd17b7, Sbno2,
Bcl2l11, Sin3b, Spg11, Ehmt1, Rgcc, Med28, Hic2, Or4e2, Rpl35a, Pik3r1, Iqcg, Gtf3c3, H4f16, Nmt1, Kat8, Gpx1, C030006K11Rik, Xkr5, Tmem209, Taf4, Ssmem1, Slc7a5, Map1lc3b, Tyw1, Mtmr4,
Atad2, Rps9, Isoc2a, Herc2, Uros, Bccip, Tnrc6c, Rps19, Rplp1, Pcif1, Ndufs3, Kbtbd4, Zfp830, Rpl36al, Pabpc4, Mgat2, Cct6b, Stk11, Slc25a3, Fkbp1a, Rabl6, Med4, Elp5, Ctdnep1, Fos,
Cxcr4, Cebpa, Sphk2, Rpl18, Tomm40l, Mrpl1, Apoa2, Tsacc, Ints6, Cct3, Pbx3, Hjurp, A730008H23Rik, Selenok, Lman1, Fasn, Agk, Sugp1, Mau2, Copg1, Ndufs4, Id1, Rbm34, Katnb1, Sugct,
Mplkip, Calm3, Atp5mf, Rpl36, Asph, Junb, H4c11, Dhx30, Cd164, Plag1, Htt, Eral1, Sspn, Gabpb2, Ccnl1, Isoc2b, Rhbdd3, Pex3, Ewsr1, Adat2, Srsf4, Morc3, Fubp1, Exosc2, Dnajb4,
Styxl1, Mdh2, Rrp15, Eif4ebp2, Cdk5rap1, Sfswap, Ppie, Hnrnpa0, Rbm19, Ucp2, Irag2, Uqcrh, Odad4, Macroh2a1, Lrrc41, Ufsp1, Lin9, Dync2i2, Tti2, Taf2, Ndufs7, Mtg1, Nop2, Cenpu, Cdc25a,
Qrich1, Mctp1, Lrch4, Rps7, Ptpn6, Sdhc, Mpz, Tcta, Ski, Rhoa, Rabep1, Lrrc28, Zfand5, Rps16, Cotl1, Ufc1, Acp2, Scfd1, Luc7l2, Tmbim6, Mcm5, Gripap1, Tdp2, Stag2, Prr12,
Klhl20, Ddx46, Acot13, Serbp1, Wdr37, Isca1, Mterf1b, Laptm5, Timm21, Fbxo15, Selenos, Rsrc2, Rmi1, Mtch2, Kntc1, Hnrnpk, B3gnt2, Ppp1ccb, Ppp1cc, Gpx4, Gadd45b, Atp13a1, Tra2b, Med1, B2m,
Pabpc1, Hspa5, Trir, Otub1, Xtbd1, Trmt44, Tsc22d2, Prmt5, Fbxo28, Uqcrc1, Plekho2, Atp1b3, Sec61a2, Tnfrsf1b, Spns1, Krr1, Zfp655, Tdp1, Mnat1, Hnrnpa1, Efcab11, Cbx5, Tigar, Rpl37a, Pik3cg,
Nfe2, Fastk, Paxip1, Hexim2, H4c3, Zmat2, Slc38a2, Mrpl45, Hsd17b12, Acly, Topbp1, Tango6, Polr2g, Tubd1, Rps6kb1, Psmg3, Or52s1, Mkrn3, Setd3, Mef2c, Hes6, Ergic2, Ccnk, H2ax, Mbnl1,
Ier2, Eif4g2, Dpy19l4, Clasp1, Mrpl3, Taf1d, Rab22a, Cdc5l, Bkgd, Tbc1d5, Spout1, Ptcd3, Polr1a, Dot1l, Spryd4, Hk2, Fnbp4, Fnbp1, Eif2b5, Cln3, Sfpq, Nanp, Eif3a, Top1, Naca,
Mrpl39, Mphosph10, Mcee, Hmgb2, Cfl1, Bzw2, Ankmy2, Tiparp, Rbm14, Gnai2, Gm21992, Dnajc3, Tpgs1, Srgap2, Fam72a, Zfp189, Rnd1, Rbx1, Mrpl50, Mafk, Ssbp1, Nsrp1, Msto1, Slc72a1, Fam8a1,
Chek1, Zc3h6, Ift38, Cdk1, 1700037C18Rik, Scd2, Rplp0, Psmd3, Spop, Smg5, Nkrf, Eif4e2, Higd1a, Rfesd, Actb, Ube2l3, Vamp1, Rsrp1, Dynlt2a2, Dynlt2a3, Fpgs, Ccm2, Ermardl2, Rbm15, Rab44,
Taf3, Pdia4, Med10, Kdm3a, Appbp2, Stx4a, Srebf2, Eif4a3, Atp1a3, Ppat, Paics, Rbm25, Trip11, Trim25, Tm9sf2, Rsl1d1, Psmb4, Nsfl1c, Stk11ip, Slirp, Rint1, Nrp, Hnrnpa2b1, Cbx3, Alkbh1,
Tob2, Rpl15, Psma6, Nkiras1, Mrpl49, Hmgxb4, Fau, Cd69, Tubb5, Timm50, Pggt1b, Hnrnpm, Evi2b, Cdkal1, Eif3d, Rsbn1l, Mrpl9, Mcpt8, Amd2, Amd1, Aar2, Sesn2, Rab3gap1, Tmem80, Snx13,
Sirt1, Nup188, Dpf2, Dolk, Deaf1, Psmb5, Nfu1, Mdc1, H3f3b, Matk, Cpped1, Wdr24, Dbi, 3110009E18Rik, Ushbp1, Uhmk1, Ube2n, Rpain, Mrgpra2a, Fem1c, Cep295, Babam1, Atxn7l2, Yeats4, Ubl7,
Rpl23a, Ncapg, Ddx3x, Cks2, Fam91a1, Vegfa, Tespa1, Snx18, H4c12, Psmb7, Pigq, Mbnl2, Ints6l, Snrnp27, Pradc1, Kat7, Farsa, Cct7, Zranb2, Lonrf3, Ddx39b, Polr2m, Klf6, Nsun3, Atp11b,
Txnip, Tmco1, Srp19, Btf3, Snx17, Glrx3, Fam107b, Eif2b4, Cwc22, Mis12, Gbe1, Derl2, Snrpd1, Orai1, Pde12, Ovca2, Ercc6l2, Ddx1, Apc, Rps12, Osbpl8, Kcnab2, Hspa8, Eif3b, Dtx3l,
Dapp1, Chsy1, Ccdc15, Rbm8a, Gtf2h3, Eif2b1, Rpl36a, Mrpl48, Rnf26, Wdr82, Trmo, Gk5, Zfp94, Ube3a, Smdt1, Rpl13a, Psmf1, Gm5617, Birc5, Vac14, Rwdd1, Cdk12, Vps25, Rplp2, Rpf1,
Pank4, Nup50, Baiap2, Ywhae, Rsbn1, Saxo6, Lsm8, Hal, Cpeb4, Zbtb40, Rpl24, Mrps35, Timm44, Sra1, Nploc4, Chchd2, Rps13, Adgrg3, Tmem131, Tfrc, Stxbp2, Stk17b, Sarnp, Ormdl2, Nars1,
B230219D22Rik, Atp7b, Ap3s2, Alg11, Wdr5, Tm2d1, Thumpd3, P4ha1, Nop14, Gtf2a1, Grk4, Arf6, Ppm1g, Gtf3c6, Cdk10, Ssrp1, Gpbp1, Fkbp5, Tnfsf14, Tm9sf4, Lbh, H4c4, Rad1, Micos10, Etv5,
Ccnd2, Brix1, Arl4a, Prmt2ip, Selenot, Atp5mj, Arrdc3, Rps5, Rab8a, Ift27, Dnaja1, Pcna, Mak16, Eef1a1, Zfp991, Sf3b4, Ptafr, Pmaip1, Mcm3, Oip5, Nusap1, Ndufc1, Mydgf, Mrpl42, Tbc1d14,
Ogt, Ndufa9, Lemd3, Kdm4d, Dglucy, Cwc15, Rbm39, Pgrmc1, Pan3, Mrps21, Plod1, Ncaph2, Hemk2, Lmf2, Drg2, Qsox2, Pag1, Las1l, H2bc21, H2ac21, H2ac20, Gon4l, Dtwd2, Chchd1, Wdr89,
Tra2a, Mat2a, Dgat2, Cd53, Ccng1, Aggf1, Tifab, Tcte3, Tasp1, Rps20, Rc3h1, Mocs3, Ermardl1, Dtd2, Dpm1, Zfp574, Tasor2, Mettl9, Jtb, Hsp90aa1, Fdxr, Dctn4, Cdpf1, Cct4, Taco1,
Ss18, Smn1, Rps23, P2rx1, Mrpl10, Lrrc46, Actr3, Tcerg1, Taok3, Ptcd2, Psmb6, Myb, Mrps27, H4c18, Pdss2, Mrfap1, Emsy, Coa8, Bag5, Top3b, Mtbp, Mrpl13, Eif4a1, Ddx56, Coro1a,
Cdc16, Ppp1r10, Phb2, Mtmr2, Mrps18b, Emg1, Zfc3h1, Thap2, Rps29, Dbr1, Zfp560, Olr1, Vmac, Them4, Ndufaf3, Ndufa11, Ing2, Gpatch3, Arid1a, Zbtb45, Zbtb44, Xrra1, Spcs2, Snx1, Sec61g,
Primpol, Mrpl58, Isy1, Dbnl, Casp3, Afap1, Aacs, Psat1, Pnn, Mrto4, Maea, Gdi1, Emc1, Champ1, Zcchc10, Cops4, Cd44, Ccnt1, Ube2v2, Parp11, Nol11, Ercc3, D2hgdh, Cmtm7, Ybey,
Plek, Parp6, Mcm3ap, LOC114841036, Fkbp2, Alg1, Unk, Stard3, Raver1, Dhrs4, Cstf2t, Ccdc174, BC003965, Fam133b, Ddx47, Zfp143, Sec22b, Pcnt, Nlrx1, Mrpl12, Hibadh, Fbxw2, Zfp39, Jmjd1c, Cmc2,
Cenpn, Supt7l, Slc4a1ap, Rpl30, Rbsn, Haus1, Dkc1, Dhrs3, Atp5f1a, Wdr20, Tmem177, Ppid, Litaf, Gnpat, Cnot10, Azin1, Fsaf1, Ppm1l, Pkm, Ifngr1, Eloa, Wdr74, Stk36, Slc38a10, Rnf25,
Ppwd1, Immt, Dctn3, Creb3l2, Cenpk, Casc3, 1810009A15Rik, Zc3h15, Sem1, Prpf4, Nop58, Mrps22, Mnt, Chrac1, Cdc26, Api5, 1110038F14Rik, Tmem208, Rab21, Fbxl9, Fam111a, Ulk1, Slc35a4, Nacc1, Ints12,
Gstcd, Crebzf, Cacybp, Apbb3, Adam10, Wdfy1, Uba3, Atp8b4, Zfp69, Puf60, Prune1, Mindy1, Eif3j2, Eif3j1, Trip4, Traf3ip3, Stat5b, Snx20, Slc39a10, Rad50, Qtrt1, Nsun4, Def6, Armc5, Anapc5
